Organism: Aspergillus nidulans FGSC A4
Source: Gene Ontology annotations
Aspect: biological process
Evidence codes: IEA electronic annotation

Genes annotated directly (2):
- ANIA_07554 (oxidative DNA demethylase): involved in, IEA
- hulA: involved in, IEA

Further genes annotated to more specific terms (3):
ANIA_00814 ANIA_01982 ANIA_02965

GO term: positive regulation of proteasomal ubiquitin-dependent protein catabolic process
Any process that activates or increases the frequency, rate or extent of the breakdown of a protein or peptide by hydrolysis of its peptide bonds, initiated by the covalent attachment of ubiquitin, and mediated by the proteasome.
Identifier: GO:0032436
Synonyms: up regulation of proteasomal ubiquitin-dependent protein catabolic process; up-regulation of proteasomal ubiquitin-dependent protein catabolic process; upregulation of proteasomal ubiquitin-dependent protein catabolic process
Parent terms: is a regulation of proteasomal ubiquitin-dependent protein catabolic process; is a positive regulation of proteasomal protein catabolic process; is a positive regulation of ubiquitin-dependent protein catabolic process
Regulates: positively regulates proteasome-mediated ubiquitin-dependent protein catabolic process
Child terms with annotated genes: positive regulation of anaphase-promoting complex-dependent catabolic process (3)
